GO term: adrenal cortex formation
Species: Mus musculus
Database: Gene Ontology annotations
Description: The process that gives rise to the adrenal cortex. This process pertains to the initial formation of a structure from unspecified parts. The adrenogonadal primordium from which the adrenal cortex is formed derives from a condensation of coelomic epithelial cells (the urogenital ridge; the same structure from which gonads and kidney also originate).
Identifier: GO:0035802
Synonyms: adrenal gland cortex formation
Parent terms: is a anatomical structure formation involved in morphogenesis; part of adrenal cortex development
Aspect: biological process
Evidence codes: IMP mutant phenotype

Genes annotated directly (2):
- Cited2 (Cbp/p300-interacting transactivator, with Glu/Asp-rich carboxy-terminal domain, 2): involved in, IMP PMID:17537799
- Wt1 (WT1 transcription factor): involved in, IMP PMID:17537799
